Organism: Homo sapiens
Source: Harmonizome dataset GO Biological Process Annotations 2025
Set type: biological process
Association: gene-biological process associations from curated gene annotations
Measurement: association by literature curation

Genes (11):
- APLP1 (amyloid beta precursor like protein 1)
- ATP2B4 (ATPase plasma membrane Ca2+ transporting 4)
- CRTC3 (CREB regulated transcription coactivator 3)
- MGRN1 (mahogunin ring finger 1)
- MRAP (melanocortin 2 receptor accessory protein)
- MRAP2 (melanocortin 2 receptor accessory protein 2)
- PDE2A (phosphodiesterase 2A)
- PDE3A (phosphodiesterase 3A)
- PDE3B (phosphodiesterase 3B)
- PDE4B (phosphodiesterase 4B)
- PDE4D (phosphodiesterase 4D)

Gene list: negative regulation of adenylate cyclase-activating G protein-coupled receptor signaling pathway
Link: http://amigo.geneontology.org/amigo/term/GO:0106072
